Gene group: Pdgf- and vegf-related factors (PVF)
Species: Drosophila melanogaster
Database: FlyBase gene groups
Identifier: FBgg0001107
Parent terms: subgroup of Receptor ligands (RLIG)

Members (3):
- Pvf2 (PDGF- and VEGF-related factor 2)
- Pvf1 (PDGF- and VEGF-related factor 1)
- Pvf3 (PDGF- and VEGF-related factor 3)
